NuA4 histone acetyltransferase complex
Gallus gallus, Gene Ontology annotations

A complex having histone acetylase activity on chromatin, as well as ATPase, DNA helicase and structural DNA binding activities. The complex is thought to be involved in double-strand DNA break repair. Subunits of the human complex include HTATIP/TIP60, TRRAP, RUVBL1, BUVBL2, beta-actin and BAF53/ACTL6A. In yeast, the complex has 13 subunits, including the catalytic subunit Esa1 (homologous to human Tip60).

Identifier: GO:0035267
Synonyms: TIP60 histone acetylase complex; TIP60 histone acetyltransferase complex
Parent terms: is a H4/H2A histone acetyltransferase complex
Aspect: cellular component
Evidence codes: IBA biological aspect of ancestor; IEA electronic annotation; ISS sequence or structural similarity

Genes annotated directly (6):
- EPC2 (enhancer of polycomb homolog 2): part of, IEA; IBA
- DMAP1 (DNA methyltransferase 1 associated protein 1): part of, IEA
- MEAF6 (MYST/Esa1-associated factor 6): part of, ISS; IBA
- EP400 (E1A binding protein p400): part of, IEA; IBA
- VPS72 (vacuolar protein sorting 72 homolog): part of, IEA
- EPC1 (enhancer of polycomb homolog 1): part of, IEA

Genes annotated directly: part of, IBA (9):
A0A8V0X4Y2, A0A8V0X885, A0A8V0YPU1, ACTB, ACTG1, ACTG1L, MORF4L1, TRRAP, YEATS2

Genes annotated directly: part of, IBA; IEA (5):
ACTL6A, BRD8, ING3, MRGBP, YEATS4
